GO term: perinuclear region of cytoplasm
Species: Arabidopsis thaliana
Database: Gene Ontology annotations
Description: Cytoplasm situated near, or occurring around, the nucleus.
Identifier: GO:0048471
Parent terms: is a cellular anatomical structure; part of cytoplasm
Child terms with annotated genes: perinuclear theca (1); perinuclear endoplasmic reticulum (2)
Aspect: cellular component
Evidence codes: IBA biological aspect of ancestor; IDA direct assay; IEA electronic annotation

Genes annotated directly (9):
- AT2G40620 (Basic-leucine zipper (bZIP) transcription factor family protein): located in, IDA PMID:27896439; IEA
- AT4G16830 (Hyaluronan / mRNA binding family): located in, IDA PMID:25783413; IEA
- AT5G60390 (GTP binding Elongation factor Tu family protein): located in, IDA PMID:21245040; IEA
- ATPI4K ALPHA (Phosphatidylinositol 3- and 4-kinase family protein): located in, IDA PMID:12805633; IEA
- BZIP28 (Basic-leucine zipper (bZIP) transcription factor family protein): located in, IDA PMID:18156219
- FLR1 (Leucine-rich repeat (LRR) family protein): located in, IDA; IEA
- LAF3 (Amidohydrolase family): located in, IDA PMID:14645728; IEA
- SRFR1 (Tetratricopeptide repeat (TPR)-like superfamily protein): located in, IDA PMID:18774967; IEA
- UBC32 (ubiquitin-conjugating enzyme 32): located in, IDA PMID:22214659

Genes annotated directly: located in, IEA (15):
AT2G06025, AT2G39260, AT3G06760, AT4G17520, AT5G47210, ATX1, AUR3, EXO84B, Haspin, RanBPM, RID2, SGS3, Tudor1, Tudor2, UGT75B1

Genes annotated directly: is active in, IBA (7):
- AT4G31200 (SWAP (Suppressor-of-White-APricot)/surp RNA-binding domain-containing protein)
- CR88 (Chaperone protein htpG family protein)
- HSP81-2 (heat shock protein 81-2)
- HSP81-3 (heat shock protein 81-3)
- Hsp81.4 (HEAT SHOCK PROTEIN 81.4)
- Hsp89.1 (HEAT SHOCK PROTEIN 89.1)
- HSP90.1 (heat shock-like protein)

Further genes annotated to more specific terms (2):
AT1G65484, NTMC2T2.1
